Organism: Rattus norvegicus
Source: Rat Genome Database disease ontology annotations
Evidence codes: ISO sequence orthology

Genes annotated directly (1):
- Spns2 (SPNS lysolipid transporter 2, sphingosine-1-phosphate): ISO from OMIM; ISO from ClinVar PMID:25356849

Disease: autosomal recessive nonsyndromic deafness 115
An autosomal recessive nonsyndromic deafness characterized by onset in early childhood of severe sensorineural hearing impairment that has material basis in homozygous or compound heterozygous mutation in the SPNS2 gene on chromosome 17p13.2.
Identifier: DOID:0111643
Synonyms: autosomal recessive deafness 115; DFNB115; hearing loss, autosomal recessive 115; SPNS2-related condition
Parent terms: is a autosomal recessive nonsyndromic deafness
